Relations of Homo sapiens NDUFAF5 in curated interaction databases, through Pathway Commons

NDUFAF5 interacts with AARS2 (BioGRID) [PMID 34079125]; ACAD9 (BioGRID) [PMID 32877691]; ATP5F1C (BioGRID) [PMID 27499296]; ATP5F1E (BioGRID) [PMID 27499296]; AUH (BioGRID) [PMID 32877691]; AVP (IntAct/BioGRID) [PMID 28514442, 33961781]; BOLA3 (BioGRID) [PMID 27499296]; C1QBP (BioGRID) [PMID 32877691]; CBR4 (BioGRID) [PMID 33961781]; CCDC90B (BioGRID) [PMID 32877691]; CDK5RAP1 (IntAct/BioGRID) [PMID 28514442, 33961781]; CLPP (BioGRID) [PMID 31056398, 32628020]; COQ6 (BioGRID) [PMID 27499296]; COX5B (BioGRID) [PMID 33961781]; COX8A (BioGRID) [PMID 34079125]; CS (BioGRID) [PMID 34079125]; CTH (IntAct/BioGRID) [PMID 28514442]; DHRS4 (BioGRID) [PMID 27499296]; DTX3 (IntAct/BioGRID) [PMID 26186194, 28514442, 33403043, 33961781]; ECH1 (BioGRID) [PMID 27499296]; FASTKD5 (BioGRID) [PMID 32877691]; FDPS (IntAct/BioGRID) [PMID 28514442, 33961781]; FHIP2B (IntAct) [PMID 34882091]; GATD3 (BioGRID) [PMID 32877691]; GFM1 (BioGRID) [PMID 32877691].
NDUFAF5 interacts with GRPEL2 (IntAct/BioGRID) [PMID 26186194, 28514442, 33961781]; GRSF1 (BioGRID) [PMID 29395067]; HBA1 (IntAct/BioGRID) [PMID 26186194, 28514442, 33961781]; HBA2 (IntAct/BioGRID) [PMID 26186194, 28514442, 33961781]; HBB (IntAct/BioGRID) [PMID 26186194, 28514442, 33961781]; HINT2 (BioGRID) [PMID 32877691]; HNF4A (BIND) [PMID 14988562]; HSCB (IntAct/BioGRID) [PMID 28380382]; HSPD1 (IntAct/BioGRID) [PMID 29568061]; IMMP2L (IntAct/BioGRID) [PMID 31617661]; KLC2 (BioGRID) [PMID 35831314]; KLHL22 (IntAct/BioGRID) [PMID 28514442, 33961781]; LDHD (BioGRID) [PMID 33961781]; LIAS (BioGRID) [PMID 33961781]; LNP1 (BioGRID) [PMID 33961781]; MDH2 (BioGRID) [PMID 32877691]; METTL17 (BioGRID) [PMID 32877691]; METTL2A (IntAct/BioGRID) [PMID 28514442]; MGST3 (IntAct) [PMID 29568061]; MRM1 (BioGRID) [PMID 29568061]; MRPL21 (IntAct/BioGRID) [PMID 28514442, 33961781]; MRPL23 (BioGRID) [PMID 33961781]; MRPL38 (IntAct/BioGRID) [PMID 28514442, 33961781]; MRPL43 (IntAct/BioGRID) [PMID 26186194, 28514442, 33961781]; MRPS26 (BioGRID) [PMID 32877691].
NDUFAF5 interacts with MRRF (BioGRID) [PMID 32877691]; MTG2 (BioGRID) [PMID 32877691]; MTIF2 (BioGRID) [PMID 32877691]; MTRES1 (BioGRID) [PMID 32877691]; MTRF1 (BioGRID) [PMID 32877691]; NDUFA10 (IntAct/BioGRID) [PMID 26186194, 28514442, 33961781]; NDUFAB1 (BioGRID) [PMID 27499296]; NDUFAF3 (IntAct/BioGRID) [PMID 24344204]; NDUFAF4 (BioGRID) [PMID 33961781]; NDUFAF8 (IntAct/BioGRID) [PMID 27499296, 28162770, 28514442, 33961781]; NDUFS3 (IntAct/BioGRID) [PMID 26186194, 28514442, 33961781]; NDUFS7 (IntAct/BioGRID) [PMID 24344204, 28514442, 33961781]; NME2P1 (IntAct/BioGRID) [PMID 26186194, 28514442, 33961781]; NPPA (IntAct/BioGRID) [PMID 28514442, 33961781]; NPPB (BioGRID) [PMID 33961781]; NSMF (IntAct/BioGRID) [PMID 28514442, 33961781]; OXLD1 (IntAct/BioGRID) [PMID 26186194, 28514442, 33961781]; PDHA1 (BioGRID) [PMID 34079125]; PDK1 (IntAct/BioGRID) [PMID 29568061]; PDXP (BioGRID) [PMID 33961781]; PFDN5 (BioGRID) [PMID 33961781]; PMPCA (BioGRID) [PMID 32877691]; PPA2 (IntAct/BioGRID) [PMID 28514442]; PPM1E (IntAct/BioGRID) [PMID 26186194, 28514442, 33961781]; RAB26 (BioGRID) [PMID 33961781].
NDUFAF5 interacts with RAD51D (IntAct/BioGRID) [PMID 26186194, 28514442, 33961781]; RECQL4 (BioGRID) [PMID 29229926]; RHOG (BioGRID) [PMID 31871319]; RMND1 (BioGRID) [PMID 32877691]; RPL36AL (BioGRID) [PMID 33961781]; SNX5 (BioGRID) [PMID 35831314]; STARD7 (BioGRID) [PMID 27499296]; TBRG4 (BioGRID) [PMID 32877691]; TFAM (BioGRID) [PMID 32877691]; TRAP1 (BioGRID) [PMID 34079125]; TRMT61B (IntAct/BioGRID) [PMID 28514442, 29568061, 33961781]; TRUB2 (BioGRID) [PMID 32877691]; TSFM (BioGRID) [PMID 32877691]; UCHL5 (BioGRID) [PMID 35831314]; XRCC2 (IntAct/BioGRID) [PMID 26186194, 28514442, 33961781].